# Midbrain reticular nucleus

Organism: Mus musculus (genes given as human orthologs)
Source: Harmonizome dataset Allen Brain Atlas Adult Mouse Brain Tissue Gene Expression Profiles
Set type: tissue
Association: gene-tissue associations by differential expression of gene across tissues
Measurement: gene expression by in situ hybridization

High expression (88):
MBOAT1, EXD1, DNAH8, SLC37A2, CLPTM1L, SLC9B2, POC1B, C8orf76, TUFM, OR52I2, CAVIN4, MPL, LRRC61, PTGER2, PLCXD3, BCAS1, GLTPD2, ZYG11A, INVS, DOCK7, DDX4, MOS, CES5A, SHD, AWAT2,
IL33R, NAA50, CYP2F1, TEDDM1, SERPINB4, IL9R, ADGB, ITGAE, PPIE, CETN1, OTOP3, OR51B6, KNTC1, ZNF580, TRNT1, SLCO1B3, MICOS10, THADA, SLC6A3, FAM169A, APOC4, AIRIM, RECQL, LIX1, DNAJC13,
PLEKHA8, NPAS1, CHRNB3, ARHGAP29, TH, BTBD16, TTPA, PIGL, DSG3, RNASEH2B, HSF2BP, CAND1, ERGIC2, SNAPC5, PPP3R2, GPR20, TCERG1, GCH1, SURF6, MRPL21, LMLN, IRF6, PCDHB3, TYRP1, SLFNL1,
ZBTB6, EIF3L, GATA3, PHEX, SLC4A9, TSPAN2, RXRG, GBP6, FEN1, SLC10A1, TMEM81, OPALIN, ADGRV1

Low expression (116):
- COMMD2 (COMM domain containing 2)
- HOXD13 (homeobox D13)
- GALNT7 (polypeptide N-acetylgalactosaminyltransferase 7)
- LY96 (lymphocyte antigen 96)
- MYO1E (myosin IE)
- UGT2B7 (UDP glucuronosyltransferase family 2 member B7)
- MORN5 (MORN repeat containing 5)
- DDX3Y (DEAD-box helicase 3 Y-linked)
- IFI44L (interferon induced protein 44 like)
- MCM6 (minichromosome maintenance complex component 6)
- ALKBH1 (alkB homolog 1, histone H2A dioxygenase)
- HOXB3 (homeobox B3)
- PLPPR1 (phospholipid phosphatase related 1)
- PPIL6 (peptidylprolyl isomerase like 6)
- ARL15 (ARF like GTPase 15)
- RAPGEF6 (Rap guanine nucleotide exchange factor 6)
- ATP10B (ATPase phospholipid transporting 10B (putative))
- TOMM40 (translocase of outer mitochondrial membrane 40)
- TTC9B (tetratricopeptide repeat domain 9B)
- SPMIP8 (sperm microtubule inner protein 8)
- ZNF362 (zinc finger protein 362)
- MZF1 (myeloid zinc finger 1)
- TMEM52 (transmembrane protein 52)
- G2E3 (G2/M-phase specific E3 ubiquitin protein ligase)
- C2orf80 (chromosome 2 open reading frame 80)
- MORN2 (MORN repeat containing 2)
- MEI1 (meiotic double-stranded break formation protein 1)
- TMEM236 (transmembrane protein 236)
- TM9SF1 (transmembrane 9 superfamily member 1)
- IL18RAP (interleukin 18 receptor accessory protein)
- AADACL4 (arylacetamide deacetylase like 4)
- LEP (leptin)
- TAF12 (TATA-box binding protein associated factor 12)
- LRIT1 (leucine rich repeat, Ig-like and transmembrane domains 1)
- QRFP (pyroglutamylated RFamide peptide)
- C10orf62 (chromosome 10 open reading frame 62)
- CFLAR (CASP8 and FADD like apoptosis regulator)
- ZDHHC18 (zDHHC palmitoyltransferase 18)
- PCDHGB2 (protocadherin gamma subfamily B, 2)
- TNFRSF11B (TNF receptor superfamily member 11b)
- CEP57L1 (centrosomal protein 57 like 1)
- PLA2G2D (phospholipase A2 group IID)
- SEC31B (SEC31 homolog B, COPII component)
- STRC (stereocilin)
- TPM3 (tropomyosin 3)
- RAMP1 (receptor activity modifying protein 1)
- FREM1 (FRAS1 related extracellular matrix 1)
- OR1S1 (olfactory receptor family 1 subfamily S member 1)
- CCL1 (C-C motif chemokine ligand 1)
- C12orf60 (chromosome 12 open reading frame 60)
- SMAD3 (SMAD family member 3)
- CYP24A1 (cytochrome P450 family 24 subfamily A member 1)
- GPA33 (glycoprotein A33)
- PGBDF (plakoglobin binding and degradation factor)
- FOXR1 (forkhead box R1)
- BCDIN3D (BCDIN3 domain containing RNA methyltransferase)
- STXBP2 (syntaxin binding protein 2)
- FGF2 (fibroblast growth factor 2)
- PCIF1 (phosphorylated CTD interacting factor 1)
- ECHDC2 (enoyl-CoA hydratase domain containing 2)
- CNOT8 (CCR4-NOT transcription complex subunit 8)
- C1orf74 (chromosome 1 open reading frame 74)
- PCDHGA7 (protocadherin gamma subfamily A, 7)
- POLR2G (RNA polymerase II subunit G)
- OR1D2 (olfactory receptor family 1 subfamily D member 2)
- ASB12 (ankyrin repeat and SOCS box containing 12)
- CYP2C8 (cytochrome P450 family 2 subfamily C member 8)
- WFDC9 (WAP four-disulfide core domain 9)
- TRPV2 (transient receptor potential cation channel subfamily V member 2)
- ALAS2 (5'-aminolevulinate synthase 2)
- FARP1 (FERM, ARH/RhoGEF and pleckstrin domain protein 1)
- BTNL2 (butyrophilin like 2)
- PSMD8 (proteasome 26S subunit, non-ATPase 8)
- CNEP1R1 (CTD nuclear envelope phosphatase 1 regulatory subunit 1)
- ANKDD1B (ankyrin repeat and death domain containing 1B)
- SERPINB2 (serpin family B member 2)
- BAZ1A (bromodomain adjacent to zinc finger domain 1A)
- FOXS1 (forkhead box S1)
- HTR5A (5-hydroxytryptamine receptor 5A)
- SLC39A12 (solute carrier family 39 member 12)
- TNS4 (tensin 4)
- TEX28 (testis expressed 28)
- GPRC5A (G protein-coupled receptor class C group 5 member A)
- ADAMTS20 (ADAM metallopeptidase with thrombospondin type 1 motif 20)
- LOC100129924
- ZBTB22 (zinc finger and BTB domain containing 22)
- RNF7 (ring finger protein 7)
- PKD1L3 (polycystin 1 like 3, transient receptor potential channel interacting)
- PRSS38 (serine protease 38)
- SLC17A4 (solute carrier family 17 member 4)
- ULBP1 (UL16 binding protein 1)
- CXCR1 (C-X-C motif chemokine receptor 1)
- ACOT1 (acyl-CoA thioesterase 1)
- NLRP3 (NLR family pyrin domain containing 3)
- BRPF3 (bromodomain and PHD finger containing 3)
- LAPTM5 (lysosomal protein transmembrane 5)
- MTARC2 (mitochondrial amidoxime reducing component 2)
- RSPO2 (R-spondin 2)
- ROR1 (ROR family WNT receptor 1)
- ISLR2 (immunoglobulin superfamily containing leucine rich repeat 2)
- ERMAP (erythroblast membrane associated protein (Scianna blood group))
- TRIB1 (tribbles pseudokinase 1)
- PGLYRP3 (peptidoglycan recognition protein 3)
- PARP9 (poly(ADP-ribose) polymerase family member 9)
- S100A13 (S100 calcium binding protein A13)
- FOXO1 (forkhead box O1)
- ZNF408 (zinc finger protein 408)
- ALOX12B (arachidonate 12-lipoxygenase, 12R type)
- CFAP54 (cilia and flagella associated protein 54)
- TCP11L2 (t-complex 11 like 2)
- ADGRF2P (adhesion G protein-coupled receptor F2, pseudogene)
- ASB10 (ankyrin repeat and SOCS box containing 10)
- TNIK (TRAF2 and NCK interacting kinase)
- NDP (norrin cystine knot growth factor NDP)
- ZNF14 (zinc finger protein 14)
- FEZF1 (FEZ family zinc finger 1)
